# common variable immunodeficiency 2

Organism: Homo sapiens
Source: Alliance of Genome Resources disease annotations
Evidence codes: IAGP association of genotype and phenotype

A common variable immunodeficiency that has material basis in heterozygous, homozygous, or compound heterozygous mutation in the TNFRSF13B gene, which encodes the transmembrane activator and CAML interactor (TACI), on chromosome 17p11.2.

Associated genes (1):
- TNFRSF13B (TNF receptor superfamily member 13B): implicated, IAGP

Identifier: DOID:0081145
Synonyms: antibody deficiency due to TACI defect; CVID2; HYPOGAMMAGLOBULINEMIA DUE TO TACI DEFICIENCY
Parent terms: is a autosomal dominant disease; is a autosomal recessive disease; is a common variable immunodeficiency
